protein kinase C inhibitor activity
Homo sapiens, Gene Ontology annotations

Binds to and stops, prevents or reduces the activity of protein kinase C, an enzyme which phosphorylates a protein.

Identifier: GO:0008426
Synonyms: diacylglycerol-activated phospholipid-dependent PKC inhibitor activity; diacylglycerol-activated phospholipid-dependent protein kinase C inhibitor activity; PKC inhibitor activity
Parent terms: is a protein serine/threonine kinase inhibitor activity
Aspect: molecular function
Evidence codes: IEA electronic annotation; ISS sequence or structural similarity; NAS non-traceable author statement; TAS traceable author statement

Genes annotated directly (3):
- YWHAG (tyrosine 3-monooxygenase/tryptophan 5-monooxygenase activation protein gamma): enables, NAS PMID:10433554
- SFN (stratifin): enables, TAS PMID:8515476
- HSPB1 (heat shock protein family B (small) member 1): enables, ISS; IEA
